Category: Signaling: casein kinase
Species: Caenorhabditis elegans
Database: WormCat

Genes (10):
csnk-1, kin-10, kin-20, F22H10.1, prde-1, E02H4.6, K09E4.1, ZC373.3, C28A5.6, kin-3
